GO term: L-malate dehydrogenase (NAD+) activity
Species: Macaca mulatta
Database: Gene Ontology annotations
Description: Catalysis of the reaction: (S)-malate + NAD+ = oxaloacetate + NADH + H+.
Identifier: GO:0030060
Synonyms: NAD-L-malate dehydrogenase activity
Parent terms: is a malate dehydrogenase activity; is a oxidoreductase activity, acting on the CH-OH group of donors, NAD or NADP as acceptor
Aspect: molecular function
Evidence codes: IBA biological aspect of ancestor; IEA electronic annotation

Genes annotated directly (4):
- MDH1 (malate dehydrogenase 1): enables, IBA; IEA
- MDH1B (malate dehydrogenase 1B): enables, IBA
- MDH2 (malate dehydrogenase 2): enables, IEA; IBA
- PHGDH (phosphoglycerate dehydrogenase): enables, IEA
